Disease: hereditary spastic paraplegia 3A
Species: Homo sapiens
Database: Rat Genome Database disease ontology annotations
Description: A hereditary spastic paraplegia that is characterized by lower limb weakness and spasticity that is generally non-progressive or extremely slow and has material basis in mutation in the ATL1 gene on chromosome 14q22.
Identifier: DOID:0110791
Synonyms: autosomal dominant familial spastic paraplegia 1; autosomal dominant spastic paraplegia 3; autosomal dominant spastic paraplegia type 3; FSP1; spastic paraplegia 3; spastic paraplegia 3A
Parent terms: is a autosomal dominant disease; is a hereditary spastic paraplegia
Evidence codes: EXP inferred from experiment; IAGP association of genotype and phenotype

Genes annotated directly (1):
- ATL1 (atlastin GTPase 1): EXP from CTD; IAGP from ClinVar; IAGP from OMIM; 49 more
